Organism: Homo sapiens
Source: ChEA3 tissue library, circulatory
Content: genes co-expressed with the factor in samples of this tissue

Co-expressed genes (300):
OASL, PPP1R15A, SLC15A3, IRF7, USP36, ERN1, ISG15, LTA, ACR, SNAPC1, ISG20, RSAD2, HERC5, RP4-641G12.3, SLC8A2, ATF3, SP110, KLF6, CMPK2, PNPT1, SMTNL1, ELL, MX2, MC5R, SRMS,
OR7E115P, TEKT1, CYP1A1, IFIH1, MX1, IFIT1, USP18, HELZ2, EPSTI1, RIGI, ATP2B3, IFI6, TRAF1, AKAP17A, MIA-RAB4B, OAS1, NHLH1, HERC6, IFIT3, FBXO39, ZNFX1, NEURL3, DCLRE1CP1, CEACAM20, HSD3B2,
IL4I1, TRPM1, NFKBIE, EPHA8, ZCCHC2, FUT7, CD274, OAS3, NLRP9, OAS2, FAM194C, NPBWR1, TRIM14, SHFL, PTPN1, RP9, UNC5CL, SMIM23, IFIT5, PTPN7, N4BP1, RP11-476C8.2, RCL1, DASS-161H22.6, HSD17B3,
STX1A, DDX60L, SLC6A13, RRP12, IFIT2, OR2K2, STX11, SQSTM1, SUPV3L1, TRIB1, CDC42EP1, SLC25A28, GAL3ST1, PMAIP1, CHIC2, DUSP5, BCAN, IFNA20P, ETV7, IRAK2, PARP12, IER2, RTP4, VWA3A, RP11-113K21.3,
DHX58, ABCB11, SLC5A11, SAMD9, TDRD7, RP11-793I11.1, EIF5, RPS20P23, ANKLE2, AOC2, RRH, INO80, PPP1R10, GDF15, JUN, GNAT1, FBXO6, DRICH1, NXF5, RP1-102E24.6, LY6G6C, ZNF385A, RP11-55J15.2, GJB4, SLC38A3,
DTX3L, IFITM1, PALB2, ARL14, ARID5A, MAJIN, TECTA, SLC12A7, DDX31, CTRB2, LRIT3, JUNB, SPHK1, RNF114, SH2D4B, IRF5, PLSCR1, RNMT, PYY2, MATN1, NLGN3, SP6, GABRR2, PALM2AKAP2, ACHE,
EPHA2, ZRSR2P1, BRAP, SCAF4, CTRB1, ASTL, AFF3, PRDM10, MAFG, ZNF778, RBBP6, IMMP1LP2, SLC25A25, ZNF697, RP5-1055C14.6, CLDN6, HBEGF, BNIP5, SLC35G2, ELF1, ZFAND2A, TADA2B, NFKB1, TIFA, SELENOS,
PNO1, LGALS2, REM2, ZNF274, CNKSR1, GMEB2, AMH, ARHGAP45, RP11-17M15.2, CRY1, NOL7, GJB5, PARP10, BRD1, RPF1, LLNLR-304A6.2, OLIG2, ANO7L1, IFNB1, WHAMM, MED26, KIFC3, RP11-108F13.2, PPAN-P2RY11, NXF1,
CCDC174, RET, NOP14, FUT5, GRIK4, OR10J3, PRSS3P4, MED10, ZNF296, CYP21A1P, DDX60, ZSCAN25, NLRC5, OR7E26P, HGFAC, PTGER4, CTD-2521M24.13, NR3C2, RYBP, RP11-1319K7.1, RP11-195E2.2, GH1, DHX37, ABT1, MAU2,
EGR1, KLRG2, OR52K3P, KCMF1, YRDC, CORO7-PAM16, RNF213, PABPC1L2B, FERMT3, CTC-487M23.8, GTPBP4, HPX, FOSL1, GPN2, SAP30BP, GAK, IFNA22P, AVPR2, ATXN1L, GNG3, RP11-466G12.3, SGK1, GPATCH1, BCOR, IFI27,
CH507-9B2.1, EMC6, TRIM25, HSF5, AC079325.5, PARP9, CCNB3, RIPOR1, MIPEPP3, DUSP1, PLK3, RP11-694I15.7, ATP6V1G2-DDX39B, FOSB, RAPSN, FBRS, NR4A2, ADPRS, RDH12, ZNF394, RP11-133N21.7, RELA, GAPDHP45, ZRSR2, SLC9A8,
PRSS51, IPPK, PLSCR2, PML, SURF6, TAP1, ARPC5L, RRN3, OGFR, RAB5A, ULK3, SHISA5, CCRL2, THEMIS2, SCN11A, GOLGA8H, CACNA2D4, TSC22D2, NOC2LP1, SERINC4, THUMPD2, FBXL12, SLC22A20P, NCOR2, ATF4

Transcription factor: CSRNP1 (cysteine and serine rich nuclear protein 1)
